Organism: Homo sapiens
Source: MSigDB 2026.2.Hs, WikiPathways

Members (38):
CDKN1B, IGF1R, PIK3R4, CCND1, CDKN1A, PIK3R2, PIK3R6, CDK2, PIK3CB, NRAS, MAPK3, ERBB2, PIK3R1, KRAS, PIK3CD, PIK3C2G, MAPK1, PIK3CA, PIK3R3, CYP19A1, AKT2, HRAS, ESR1, CDK4, CDK6,
AKT3, AKT1, PIK3CG, PIK3R5, PIK3C2A, RPTOR, INS, MTOR, PIK3C2B, RAF1, IRS1, EGFR, CCNE1

Gene list: WP_CYCLIN_DEPENDENT_KINASE_4_6_INHIBITORS_IN_BREAST_CANCER
Cyclin dependent kinase 4 6 inhibitors in breast cancer
Exact source: WP5497
